Organism: Canis lupus familiaris
Source: Gene Ontology annotations
Aspect: biological process
Evidence codes: IBA biological aspect of ancestor; IEA electronic annotation

Genes annotated directly (3):
- DNMT3A (DNA methyltransferase 3 alpha): involved in, IEA
- MPHOSPH8 (M-phase phosphoprotein 8): involved in, IEA
- ZNF445 (zinc finger protein 445): involved in, IBA

Genes annotated directly: involved in, IBA; IEA (4):
- HELLS (helicase, lymphoid specific)
- UHRF2 (ubiquitin like with PHD and ring finger domains 2)
- UHRF1 (ubiquitin like with PHD and ring finger domains 1)
- DNMT1 (DNA methyltransferase 1)

GO term: negative regulation of gene expression via chromosomal CpG island methylation
An epigenetic gene regulation mechanism that negatively regulates gene expression by methylation of cytosine residues in chromosomal CpG islands. CpG islands are genomic regions that contain a high frequency of the CG dinucleotide associated with the transcription start site of genes.
Identifier: GO:0044027
Synonyms: DNA hypermethylation of CpG island; epigenetic regulation of gene expression via CpG island hypermethylation; hypermethylation of CpG island; negative regulation of gene expression via chromosomal CpG dinucleotide methylation; negative regulation of gene expression via chromosomal DNA cytosine methylation; negative regulation of gene expression via CpG island hypermethylation
Parent terms: is a negative regulation of gene expression, epigenetic
